Gene set: histone demethylase activity
Species: Homo sapiens
Database: Harmonizome dataset GO Molecular Function Annotations 2025
Description: Catalysis of the removal of a methyl group from a histone. (Gene Ontology, GO_0032452)
Link: http://amigo.geneontology.org/amigo/term/GO:0032452
Set type: molecular function
Association: gene-molecular function associations from curated gene annotations
Measurement: association by literature curation

Genes (22):
- PHF8 (PHD finger protein 8)
- PHF2 (PHD finger protein 2)
- UTY (ubiquitously transcribed tetratricopeptide repeat containing, Y-linked)
- KDM4D (lysine demethylase 4D)
- RIOX2 (ribosomal oxygenase 2)
- JARID2 (jumonji and AT-rich interaction domain containing 2)
- KDM2A (lysine demethylase 2A)
- KDM5D (lysine demethylase 5D)
- FBXL19 (F-box and leucine rich repeat protein 19)
- KDM1A (lysine demethylase 1A)
- JMJD6 (jumonji domain containing 6, arginine demethylase and lysine hydroxylase)
- KDM2B (lysine demethylase 2B)
- KDM7A (lysine demethylase 7A)
- KDM5C (lysine demethylase 5C)
- KDM4C (lysine demethylase 4C)
- KDM4A (lysine demethylase 4A)
- KDM6A (lysine demethylase 6A)
- KDM5B (lysine demethylase 5B)
- KDM1B (lysine demethylase 1B)
- KDM6B (lysine demethylase 6B)
- KDM5A (lysine demethylase 5A)
- KDM4B (lysine demethylase 4B)
